serine binding
Rattus norvegicus, Gene Ontology annotations

Binding to 2-amino-3-hydroxypropanoic acid.

Identifier: GO:0070905
Synonyms: Ser binding
Parent terms: is a amino acid binding; is a carboxylic acid binding; is a cation binding
Aspect: molecular function
Evidence codes: IDA direct assay; ISO sequence orthology

Genes annotated directly (4):
- Grin3a (glutamate ionotropic receptor NMDA type subunit 3A): enables, IDA PMID:18636091
- Grm7 (glutamate metabotropic receptor 7): enables, ISO
- Shmt1 (serine hydroxymethyltransferase 1): enables, ISO
- Thnsl2 (threonine synthase-like 2): enables, ISO
